CRB2 (Homo sapiens): relations recorded in curated interaction databases

CRB2 interacts with CTTN (BioGRID) [PMID 11439336]; EPB41L5 (IntAct) [PMID 17920587]; H4C1 (BioGRID) [PMID 17190600]; H4C11 (BioGRID) [PMID 17190600]; H4C12 (BioGRID) [PMID 17190600]; H4C13 (BioGRID) [PMID 17190600]; H4C14 (BioGRID) [PMID 17190600]; H4C15 (BioGRID) [PMID 17190600]; H4C16 (BioGRID) [PMID 17190600]; H4C2 (BioGRID) [PMID 17190600]; H4C3 (BioGRID) [PMID 17190600]; H4C4 (BioGRID) [PMID 17190600]; H4C5 (BioGRID) [PMID 17190600]; H4C6 (BioGRID) [PMID 17190600]; H4C8 (BioGRID) [PMID 17190600]; H4C9 (BioGRID) [PMID 17190600]; TP53BP1 (HPRD) [PMID 17190600]; TRIM67 (BioGRID) [PMID 36215168].
CRB2 is in a complex with PALS1 (IntAct) [PMID 14681455, 19625503, 26404741, 32411799]; PATJ (IntAct) [PMID 14681455, 19625503, 26404741, 32411799].